Kinase: MAPKAPK2 (MAPK activated protein kinase 2)
Species: Homo sapiens
Database: KEA3, Cheng.PPI library
Content: binding partners compiled by Cheng and colleagues

Interacting proteins (33):
AKT1, ALOX5, ARPC5, BAG2, CDC25A, COPS5, CREB1, CSNK2B, CUL3, EEF2K, ELAVL1, EPHX1, ETV1, HNRNPA0, HSF1, HSPB1, LIMK1, LSP1, LYAR, MAPK1, MAPK14, MAPK3, MAPKAPK5, PHC2, PINX1,
SHC1, SMNDC1, SRF, TCF3, TH, TSC2, YWHAZ, ZFP36
